Organism: Homo sapiens
Source: Enrichr library PFOCR Pathways 2023
Set type: genes read from a pathway figure of a published paper
Resource: https://pfocr.wikipathways.org/

Genes (14):
HOMER2, CAMK2A, SHANK3, HOMER3, LRRC7, ANKS1B, BAIAP2, CAMK2B, SHANK1, SHANK2, SYNGAP1, HOMER1, SRCIN1, PITRM1

Gene list: PMC5722633 F4
Study: PMC5722633
